# glucuronosyltransferase

Organism: Homo sapiens
Source: Harmonizome dataset GeneRIF Biological Term Annotations
Set type: biological term
Association: gene-biological term associations from literature-supported statements describing functions of genes
Measurement: association by literature curation

Genes (7):
ABCC2 FOXA1 UGT1A1 UGT1A4 UGT1A6 UGT1A7 UGT1A9
